# oc (ocelliless)

Organism: Drosophila melanogaster
Source: TFLink, small-scale evidence

Targets (5):
- oc (ocelliless): electrophoretic mobility shift assay [REDfly]; PMID 19268449, 20965965
- Rh5 (Rhodopsin 5): electrophoretic mobility shift assay [REDfly]; PMID 20965965, 12967559
- Rh3 (Rhodopsin 3): electrophoretic mobility shift assay [REDfly]; PMID 20965965, 12967559
- bcd (bicoid): electrophoretic mobility shift assay [REDfly]; PMID 9753673, 20965965
- Rh6 (Rhodopsin 6): electrophoretic mobility shift assay [REDfly]; PMID 20965965, 12967559
